GO term: GTPBP3-MTO1 complex
Species: Canis lupus familiaris
Database: Gene Ontology annotations
Description: A protein complex consisting of GTP binding protein 3 (GTPBP3) and mitochondrial tRNA translation optimization 1 (MTO1). The complex catalyzes the formation of 5-taurinomethyluridine at wobble position U34 of mitochondrial tRNAs.
Identifier: GO:7770010
Synonyms: 5-taurinomethyluridine-tRNA synthase
Parent terms: is a transferase complex
Aspect: cellular component
Evidence codes: IEA electronic annotation

Genes annotated directly (1):
- GTPBP3 (GTP binding protein 3, mitochondrial): part of, IEA
